GO term: carotenoid metabolic process
Species: Rattus norvegicus
Database: Gene Ontology annotations
Description: The chemical reactions and pathways involving carotenoids, tetraterpenoid compounds in which two units of 4 isoprenoid residues joined head-to-tail are themselves joined tail-to-tail.
Identifier: GO:0016116
Synonyms: carotenoid metabolism
Parent terms: is a terpenoid metabolic process
Child terms with annotated genes: carotenoid biosynthetic process (1); carotenoid catabolic process (1); xanthophyll metabolic process (2); beta-carotene metabolic process (1)
Aspect: biological process
Evidence codes: IEA electronic annotation; ISO sequence orthology

Genes annotated directly (1):
- Bco2 (beta-carotene oxygenase 2): involved in, IEA; ISO

Further genes annotated to more specific terms (2):
Bco1, Rpe65
